Organism: Homo sapiens
Source: GTRD 20.06 (part 4 of 4)
Method: at least one ChIP-seq meta-cluster of the factor in the promoter, -1000 to +100 bp from the transcription start site

Bound genes, continued:
RAB27A, RTTN, CYREN, MIR3928, ENSG00000227262, CAMSAP3, DNAAF2, RAP1GAP2, ENSG00000273189, USP14, SMPD4, PRRT1, NFKBIL1, STC2, NTNG1, ZNF558, PURA, TSPOAP1, CTXN2, RPS7, TRIM31, PHLDB3, RNU5B-1, HLA-A, MIR191,
BCS1L, ENSG00000151327, ESPN, NAPEPLD, AC004233.1, HMOX2, EFNA1, EXD2, FAM161B, PFKFB4, COX16, PEX3, STAU1, MTSS1, MRPS14, FBXL5, PPP3CA-DT, NAA25, NCOA5, C11orf98, ARLN, CHMP2A, ENSG00000236200, SCD, GALNS,
NT5C2, PLEKHM1, SDAD1P1, PLEKHB2, ANXA2R, SNX16, DGUOK, ICAM1, CD55, AL353732.1, AL691482.3, ENSG00000230201, DLL4, KLHL18, MRPL1, ENSG00000253666, SIPA1L1, CA13, FNIP1, CRYZL2P-SEC16B, PPM1A, STX4, ADCY9, ENSG00000264630, FSAF1,
HECA, PTPN18, RB1-DT, ZNF331, AP3S2, CA8, RAB4A, MFAP3, AC025766.1, SESN2, RPS27, H4C2, NSL1, ENSG00000154874, HERC1, TUBA1C, TOR1A, ENSG00000249661, RAB11FIP4, MOGAT2, ABHD12, MCM7, AP3D1, NIBAN2, ZFP37,
RNF4, STX2, MIPOL1, COX4I1, KANSL3, MAP3K13, MRPL11, DERL1, ENSG00000180071, TACR1-AS1, PNPLA2, ENSG00000237301, ENSG00000249141, PA2G4, USF2, HTR1A, PSORS1C1, ZNF211, ZBTB33, ALG11, CBX4, ENSG00000226435, LURAP1L, SF3A3, ENSG00000156273,
FKBP7, LOC124904642, TIMM50, IST1, CD2BP2, ZC3H3, CASP9, PDZD7, RFX3, KAT2A, STUB1, SLC28A1, NELFCD, LINC01770, WIZ, KLHL7, LOC100506235, LSM2, PDSS1, KMT5C, CEACAM16-AS1, SYNJ2, SGPL1, AC068205.2, PTPN1,
TSPAN4, HEATR6, PLEKHH1, PEBP1, ENSG00000269054, ST3GAL2, DAB2IP, REL, AGK, AGAP3, PI4KB, RBBP6, ENSG00000273249, MIR4521, PLEKHJ1, AL390719.2, ENSG00000267751, CDAN1, PART1, MLLT1, ZNF593, TNFRSF10B, H1-9P, NAP1L4, C2,
MTERF4, AC104534.1, EPHX2, CCNL1, AL513320.1, SNORA13, TMEM18, TAF1A, NDUFAB1, CUL9, TGFBI, ZNF385C, SMCO4, LINC02331, ENSG00000253882, C18orf32, DOCK6, TNFSF14, C5orf63, MED12L, ZEB1-AS1, GTF2A1, AC092143.2, ENSG00000257390, PSMD4,
MAT2A, SF3B5, TRIB1, FAR2P3, CFLAR, ORC3, AC093732.1, SAP30L-AS1, SLC45A4, ZNF133, EIF4EBP3, TOMM22, LINC02210, TMEM43, ALKBH2, ENSG00000214796, JRK, ENSG00000272916, PPP2R1B, ADH6, RNF111, IFRD2, LINC02991, ABCC4, ENSG00000205534,
ZNF286A, TRMT13, RWDD4, AREL1, LGR4, ZNF888, IPO8, GUSBP1, PURB, RAP1A, FGFR4, ASGR1, TMEM147, LRRC4C, HAGH, ENSG00000271784, MIR5583-1, ATP6V0B, ZNF778-DT, MAGI2-AS3, KIAA0232, DRG2, SPECC1-DT, RFFL, AC083843.2,
CPS1, TSPYL4, IQSEC1, AF124730.1, VPS26C, APEH, CUL3, ZNF268, ZNHIT6, SERPINA3, DPH3, ENSG00000237361, ENSG00000229582, SCAANT1, AP3B2, ZSCAN5A, TRIM44, GSN, SNORD27, PDIA4, TRAK1, PPAN, NUDT7, ENSG00000260669, MIR5707,
ENSG00000225650, ATN1, SEPTIN7, FRK, SCARNA13, SNORD46, TATDN1, RAP2C-AS1, KLHDC9, ARHGAP1, PLPP1, FAM20C, JAGN1, C5orf22, ABHD14A-ACY1, GHET1, UGGT2, RGPD8, ZFP62, STXBP5-AS1, ZNF787, ENSG00000277108, GRIFIN, EXTL3, ENSG00000228201,
ACOT13, UBE3D, PGS1, MET, MAML3, MTG2, BET1, CD300LG, C1S, ELOA, CINP, POLE, RNU12, SPNS1, SLC44A1, JMJD6, RGS20, MLPH, CSDE1, FLAD1, SLC67A2, SSU72-AS1, GMEB2, HRAS, ASB15-AS1,
ENSG00000196605, RB1, BCAM, ANGPTL1, MFF-DT, C12orf43, RARS1, HACE1, KIF13B, NQO1-AS1, C5orf47, AL357033.3, PDAP1, JARID2-AS1, ZSWIM4, ZNF182, CFL1, EME1, RCBTB1, ENSG00000269961, LINC01115, B4GALT2, PSMC2, STUM, ENSG00000256950,
STX16, HAL, S100A10, VPS51, KIZ, MAP4K1, WDR90, ENSG00000272677, DENND10, UBQLN4, ATP5F1A, GNB5, GTPBP4, ENSG00000150526, APOH, SNRPB2, DQX1, SORD2P, LSM12, ENSG00000276805, PINK1, HERPUD1, FNBP1, CD19, CTIF,
COG5, ALDH3B1, SERP1, ZNF280C, MIR762HG, ITIH2, SLC39A8, SCAT8, IRF2BP2, AC005746.2, CSNK1A1, KAT5, HERC5, TBL3, LINC02243, LINC02028, AC026471.4, GSR, ENSG00000260285, AFDN, TBL1X, DYNLT3, PCDHB7, DNAH14, FEM1B,
WHR1, SENP1, GRK3-AS1, ENSG00000230438, MAN1A2, DANCR, ADK, WDR62, AL138966.2, IGFL4, POGZ, ENSG00000255139, PPT2, PON3, ENSG00000279539, WASHC2FP, TMEM220-AS1, PYGL, NAA38, CALD1, ZCWPW2, SIN3A, CXXC4, STRADA, PSMF1,
TGS1, KIAA0753, MIR9-3HG, UBA3, C6orf62, AC100835.1, ENSG00000237525, SH3BP4, LRRC8A, ENSG00000259943, PDK1, AL583722.2, POLR1F, ENSG00000226747, MTRF1, ZNF420, COQ7, SNX10, RIN2, INIP, AL023881.1, ALG3, SIRT3, MARCKS, GMPPB,
DPH1, LASP1, CFAP251, GAS2, MINPP1, CLPTM1, EIF4A3, UBE2E3, LIPT1, LINC03009, SNORD15A, NOLC1, IGFBP1, SNRPA, TRAPPC12, KIF22, LOC102724877, TSSC4, TUBA4A, IQANK1, SLC29A3, CLCN7, TUBA3FP, SYPL1, TRDMT1,
MTHFD1L, ARF3, NMRAL1, BAZ2B, ZNF490, TMEM250, NCOA7, NDUFA2, ARHGEF1, RAB20, ITGA9, CNOT8, FOXA3, NR2F2, STK32C, GSTCD, TMEM266, OLFM1, NBN, CENPP, PTDSS2, ENSG00000260774, ENSG00000144785, SLC11A2, EIF5A2,
ENSG00000225506, GPAA1, MDC1, BUB1B, SCN3A, ZNF790, SLC67A1, GPC3, F12, BCL2L12, NSMCE2, LACTB, LENG9, MANCR, EVA1A, CNN2, PFKM, ADPGK, SMC3, AC233280.1, SSU72, ZFR2, PLRG1, NDFIP1, SDF2,
GIPC2, TRAM1, TOE1, DTYMK, ENSG00000124224, GMFB, AC145285.3, TK2, ENSG00000261575, NISCH, CLK4, ENSG00000223546, HCG20, ENSG00000272869, HCFC1R1, FTCDNL1, B4GAT1, TBX3, ELP3, ENSG00000247199, FUT8, ATP2B1, OSBPL7, GCDH, JPT2,
RCC1L, MRPL45, NQO2-AS1, MAT1A, TEX261, ACAD9, NOL4L, MFNG, TRMT11, RRP7BP, RNA5SP237, PRKD3-DT, RNASE11, TSSK3, CNPY4, KEAP1, VANGL2, TIPE1, ENSG00000228327, EXOC2, SLC22A23, VPS35L, ARMC5, ARHGAP40, LNC-RHL1,
GRB2, ZKSCAN2, PIGV, TCTA, CCNB1, C3, NOL6, ENSG00000261220, PABPN1, LMNB1, MADCAM1, SETD5, EXOSC3, AC135178.4, TZMP1, LINC01843, ENSG00000238287, CAPN7, SPATA33, RPL17-C18orf32, TMEM131, FZD1, FARP2, MCM6, GOLGA7B-DT,
HSBP1L1, MILIP, LMNB1-DT, CWC15, ANP32B, TMEM161B, NOP14, ENSG00000272282, HECTD4, MNS1, CXCL12, ANP32E, TENT5A, AL133410.1, AIRIM, CDYL, FITM1, SLC25A26, GDAP1, SBNO1-AS1, AHCY, RCOR1, ZNF121, LHFPL4, PKMYT1,
POMZP3, E2F6, ALG13, TK1, MITD1, NDRG1, ZNF225-AS1, AC114956.1, NPHP3, LINC00485, CDH23, NUTM2A-AS1, RBKS, VPS11, ACSL6, GOT1, MYOM3, ENSG00000276141, MCOLN1, MVP, ALB, AL161938.1, KIAA0513, SORD, SCTR-AS1,
ITPRIP, MIR100HG, ALYREF, TRIM25, TNIP2, AL133299.1, ZNRF1, CFAP61, EP300, CDCA2, INAVA, MTMR14, PHYH, SAMD3, SOBP, ENSG00000228274, AC013762.1, CRIP3, ENSG00000279362, PPP6C, FTL, NDUFA7, DENND4B, SPATA2L, PDIA5,
CDC42EP1, TDP1, KIF2C, PDIA6, AURKAIP1, GPX2, HEXIM2, PICALM, ENSG00000279859, AC016773.1, TMEM86A, PDE11A, RAB10, RPS20P29, SYNE1, ZNFX1, KAT14, ENSG00000198106, GEN1, BRWD1, GPBP1L1, SERINC5, RDH10, MIER1, RNF113A,
ANGEL2, COIL, ENSG00000261054, MOB1A, VTN, ACBD4, ENSG00000206417, GAREM1, EBAG9, LRRC57, USP19, GMEB1, ZNF546, RAMAC, CEBPA-DT, MAHAC, ZBTB44, CENPI, LPIN3, ING4, ILF3-DT, ARFIP1, NDUFA8, ROGDI, FBXL12,
RPF2, PARP10, CLDN14, ENSG00000269303, NEIL2, ESCO1, TREX1, TNFAIP3, GATAD2A, LATS1, CANX, ITM2C, PASK, ELOVL2-AS1, CACNB3, SARS2, GINM1, DSTN, ENSG00000258704, UFSP2, MIR3131, ABCA17P, DNAJC25-GNG10, EOLA2, SNX22,
NDUFB2, IQCK, S100A2, ERLIN2, RN7SKP130, ITGB1BP2, XRCC1, FAM157A, PDE4D, ENSG00000100101, SMPD1, DRC7, EPS8, ENSG00000267750, MIR4449, UGT2B4, VCP, CLSPN, DCAF16, PCDHB2, RNA5SP18, UBE2D3, CPSF1, AC008914.1, ABITRAM,
ENSG00000263370, GZF1, PROX1, PIK3R1, NXT2, TSLIG3C, RPL22, RNF139, GEMIN7, WDR11, SPTBN1, LOC100128362, DYNLRB2, LRRC37A3, RPL21P42, AC124276.1, TSKU, MRTFB, TADA1, PROSER3, SLC27A5, NFYC, UBA1, PGAP2, CELSR3,
ANKRD46, LARGE1, RNF144B, SEC24A, EPHB3, ENSG00000264575, ADSL, MERTK, TBC1D13, MTMR12, ADIPOR2, GPR35, RPL23AP21, INSR, WDR5, MARCHF7, FAM114A1, TDP2, TSR1, FBF1, ENSG00000228903, MRE11, EIF2AK3, PBK, APC,
STX1B, MRPL28, RASGRP3, MPPE1, TBC1D19, SMG6, MRPS10, NLE1, KIF9, PDCD6, CCN2, SLC4A5, Z95114.4, EPS8L1, SIK2, BOLA3, GRHPR, UCHL3, C5orf34, TXNDC11, FNIP2, CIDECP1, GTF2A1-AS1, RPL37A-DT, AC078883.2,
LOC124901405, AC073957.1, RRS1, ILK, LIN7A, PRLR, AC092720.1, CUL2, AC067930.1, CRYM, PRPF8, CEBPB-AS1, BHLHA15, TSPEAR-AS1, COLEC11, RPTOR, MLEC, CCDC97, SNORD58B, CD22, GSDMD, TTC33, ESR2, ZNF778, SMARCA4,
LINC02499, ITPRIPL2, SNORA60, RN7SL1, AFG2B, TMEM238, CNNM4, AC010761.5, TMEM269, SNTG1, ACSL3, MCM10, EIF1AY, HRH3, RTKN2, AL133551.1, TP53, MIR567, SCFD2, SUMF2, TEP1, DNTTIP2, IPPK, MIR548AL, TFIP11,
RNF138, PLEC, CYP8B1, AP000936.1, CFLAR-AS1, ATF7-NPFF, CLASP2, PDCD2L, CKLF-CMTM1, KLHL25, ZNF580, RNASET2, ATXN1, GDPGP1, RIOK2, SOD1, MST1L, RNU5E-1, CREG1, YAP1, VCL, RNF123, NKAPP1, WEE1, SASS6,
RCL1, TMEM141, LRIG1, LZTS3, SNX33, VPS37C, SNORA16A, HNRNPD, USPL1, THOC1, LINC00680, SOX13, UCP2, KHDRBS3, SCOC, KCNQ2, NRL, LOC105372165, NOL7, RNASEH2C, BATF2, CES5A, EFCAB11, NAA16, AARS2,
ANXA11, ENSG00000259685, PIWIL2, ITGA3, LPP, DLK1, WEE2-AS1, MAGI2, RAB33B, ENSG00000269637, GLG1, SRP72P2, SMARCC1, CFAP74, HAPSTR1, TAOK1, NSMF, CTSH, SMYD4, ENSG00000249572, CD2AP, ALKBH3-AS1, IL17RA, RAP1GAP, UBE2V1,
NAGK, TLCD3B, ARL4D, UQCRH, H2AC14, EMID1, RAB33B-AS1, MYO1B, DRC8, ZNF579, ENSG00000244879, TBP, PTDSS1, ACAA1, ENSG00000280603, SNX8, DEXI, ENSG00000253549, RIPOR1, SMS, ALG1L9P, BRPF1, ICE1, COX7A2, RPL4P6,
TM4SF1-AS1, ACVR2B-AS1, ZNF747-DT, IGSF23, IQCN, PRODH2, AVL9, ZSWIM3, COQ4, DCDC1, ZBTB11-AS1, RFC5, ENSG00000270177, TMEM98, DGKZ, UBL7, RBM39, MNMIP1, BKGD, NHERF1, BICD2, GUCY1A2, SETBP1-DT, SOWAHC, RAB5C,
ZNF664, GTF3C3, ZNF674-AS1, TYW1B, FAM133B, RCCD1, ENSG00000274874, ENSG00000259467, STYX, SMARCD2, NIF3L1, TMEM51, USP43, TM4SF5, ENSG00000267047, BCORL1, PTGES2, HMGCR, TMTC4, RPS4X, MTBP, SHOC2, ALG1, RHBDD3, SDHAF1,
MTOR, RPS19, SCAMP4, TEAD4, ADCY6-DT, RNY4, CNST, MSANTD4, LINC00479, LYPLAL1, RPN1, SNRNP200, DSE, FGFR2, EEF1AKMT2, TAFA2, PABPC1L, NPLOC4, PEX12, CTDNEP1, KIF2A, ENSG00000255517, ENSG00000215067, ZNF608, ENSG00000262481,
CEP170B, ZBTB42, FCHSD2, ENSG00000258186, MED25, SNHG12, TUBGCP5, ACOT11, ENSG00000216621, BMS1P1, PPP3CA, MTX2, PRXL2A, SMARCE1, POLR2C, EEF1A1P45, S100A16, SAMD4B, NDUFA12, NHSL1, ENSG00000280734, CSAD, PANK3, CIAPIN1, SPHK2,
DPY30, ENSG00000213904, TXNRD1, ENSG00000275395, GPSM3, PCDHB6, IL6ST, P2RX6, CASC2, ENSG00000257767, ENSG00000224032, SRBD1, MCU, SLC35F5, LIPT2, FPR1, PIGO-AS1, PSCA, AOPEP, PNRC1, ENSG00000273184, AC012358.3, VSIG10L, SENP6, NAA40,
CFHR4, SNORD95, LYPLA1, DDX3X, STAT1, FOXO1, THADA, PUM1, KCNQ1OT1, AC020656.1, SLC7A6, NAB1, AL354861.3, NOSIP, TIE1, ENSG00000233203, COPS7A, FBXL15, NUP153, SDHAP2, DIP2B, GTF2H1, KATNA1, RPF1, KDM4A,
MGST2, NBR2, RNF103-CHMP3, STARD4, PHF11, FOXO3, PIP5K1A, ENSG00000273179, ENSG00000215447, DNAAF19, NPC1, GPR176, PLEKHM3, ENSG00000251026, ST6GALNAC6, ENSG00000255254, VEZT, ATF3, CEBPZ, ENSG00000254054, ATOH8, TMED2, MDH1B, IFT56, PNMA1,
CLTCL1, ENSG00000273154, SLC4A2, MRPS23, LOC105372480, BNIP1, MIR1915HG, GRK4, SLIRP, ENSG00000234535, SMURF2, ENSG00000247324, CDC42EP3, NDUFAF6, PARP12, RHBDD2, MEX3A, CEP170, ENSG00000258256, RNU6-1106P, THPO, LINC02226, BRCC3, PPM1B, AC106028.4,
SREK1, ENSG00000236816, ZGPAT, CCDC18, SSC4D, AC005540.1, AC009570.1, ARHGAP26, BMS1P4-AGAP5, MST1, LITAF, ALKBH6, RPL26L1, TGM5, CHD2, BICRAL, HAP1, FASTKD5, FBXL13, FHL1P1, SFN, GLIPR1L1, GPI, ANKRD65, AC022509.4,
AC020891.2, NKAP, MAP3K14, EAF1, UNC119, TMEM121, RALGDS, DNAJC14, NEMP1, SGTA, LINGO1-AS1, PYURF, BTN3A1, SPHK1, HDAC11-AS1, WDR83, ARMC8, SCAI, RSL24D1, AC079610.1, ENSG00000268186, DTD2, RPRM, PGM2L1, AP001160.3,
HES1, AIG1, HK2, EDEM2, KCTD5, LINC01322, E2F4, NUB1, FAM86C1P, UBA52, NUP205, COPA, SNORD43, ISG15, AC099524.1, AGPAT3, PPP1R18, ABCC10, ENSG00000215878, AJ003147.2, ZNF394, DHX33, MRPS15, TP53RK, MED8,
C19orf38, RAD54L, ASAH1, PLPP3, ENSG00000270876, CA5A, SNAPC1, PSMD1, POLR3E, ISG20, OPA1, S100A4, BAG2, GLCCI1, AKR1A1, RAB22A, ENSG00000280890, PPIL3, PPP2R5E, RSPH1-DT, ENSG00000260498, MTMR9, NHP2, PGBD4, TMEM39A,
DHX30, AC106028.2, ENSG00000271049, TTC39A, LINC00620, POLRMT, ENSG00000262879, MAP2K1, LONP2, ENSG00000257355, OBSL1, ASF1A, CDS1, PPP1R9B, ENSG00000248884, QDPR, KDM2A, ARL6IP1, POLL, FAM222A, NFX1, IKZF5, ENSG00000213486, TRMT61B, ZNF226,
MAPK8IP2, RRS1-DT, VIRMA, ENSG00000265257, AF213884.3, EP300-AS1, ATOSB, SEZ6, COPB1, GABRE, BBS1, MARCHF6, PCMTD2, LINC02764, NOL3, TRAPPC4, PDHX, KHNYN, ZMYM5, CPEB4, TSPAN14, FBXL19, POLA1, AZIN2, BIN3,
SCAMP2, CNIH4, SLC61A1, GADD45GIP1, AC138932.2, USP8, BRPF3, GPN3, PER1, POLR3G, UGGT1, ATP6V1E2, BCO2, KCNJ11, ENSG00000258101, RPL37A, CLNS1A, MAPKAPK3, CAMK2D, GJB1, ENSG00000258285, RPS16, YTHDF1, PPP2CB, NFRKB,
CEP112, ENSG00000273345, SRRT, TMEM14B-DT, ATXN1L, NHERF2, MIR5588, ENSG00000260201, HLA-F-AS1, KIFC3, AHCYL2, PRR18, ZNHIT3, POMGNT2, AC005332.1, GYS1, SMG7, RFNG, CASP3, GGCX, NCAPH2, ENSG00000260404, MIA2, PSKH1, KBTBD8,
SRSF4, TNS3, CCDC177, EHD1, ELOVL1, ENSG00000280152, AC130343.2, LPCAT3, ZNF668, ENSG00000231154, ENSG00000261886, AHSG, SAFB, ZFP36, NFIB, SPRY2, PPP2R3B, PDZD9, DAXX, ENSG00000272657, ENSG00000253720, RBFA, SLC25A22, PLXNB2, CNTNAP2,
ENO1, ANKRD16, TST, ORC5, PABIR2, OSGIN1, EIF2S2, EXTL1, MGRN1, AC068831.6, VMA12, TARID, HS6ST1, LMBR1L, ENSG00000244301, AC133550.3, POGLUT1, EPC1-AS1, ZNF354B, DDRGK1, CLK1, KHSRP, ITFG1, RPS23, FAM135A-AS1,
ENSG00000272693, FOXRED2, TF, LINC03065, TRPM4, SUGT1, STIM2, ENSG00000258457, VILL, FLOT2, RRM1, RNF115, ATP1B1, SAP30, EIF4G1, AC026191.1, RANBP3, GLYCTK, NUTF2, PPP1R37, RPP40, WDR45, ZDHHC9, RUFY3, SAT1,
ACTR3, ARMC7, DPY19L3-DT, LINC02739, RNY1, MIR320A, AL132857.1, LARP1, ENSG00000279306, PIERCE1, PXDC1, MIR300, ZNF724, AP003396.3, AP2M1, OXA1L-DT, TTC23, TLCD4, DUSP16, HMGA1, MT1G, WDFY1, LIN7B, GPR146, LBX2,
RBM3, RN7SKP175, ANKDD1B, OAF, MOSPD3, ZNF460-AS1, SPIN1, AL390294.1, NRSN2, TNKS2, ZSWIM6, MFF, AP003068.1, LRRC23, ING2, CCDC69, NSUN6, SLC5A10, CBLC, SOCS4, IRS1, NPR1, LAPTM4B, YBX3, ENSG00000203546,
AP001625.2, MBD5, PFKFB2, POFUT3, RNU6-599P, MYBPC1, BBS2, GTF2E2, SNRNP27, CPE, CIMIP2C, AL138762.1, TAMM41, SLC12A9-AS1, RBM42, STEAP2, ENSG00000280367, ZEB1, RTF2, AL513165.1, ADIPOR1, IDH3B, SLC38A9, ID1, PLG,
CCDC127, UQCRC1, ZFAND6, PIN1, YWHAG, ENSG00000250282, SLC23A2, SORBS3, NUP160, NDUFC2-KCTD14, MAF, DHRS1, ZBTB43, ZNF581, TGILR, HAUS5, QRICH1, PIP5KL1, EPS15, ROBO3, PRDX5, SLC47A1, LINC02482, RPSAP31, SUN3,
ENSG00000223725, MED13, DYNLT2B, CIP2A, ENSG00000271495, POM121, THOC5, VAV3, FAUP4, TOX3, CREB5, TAPBPL, GDI2, MRPS24, AC093627.3, MDH2, RAN, ATP5PF, CAMLG, RN7SKP92, ATM, DENND2C, ENSG00000276089, DBF4, DESI1,
RNF166, TJAP1, IGF2BP2-AS1, AC068580.1, GPR107, IGHMBP2, LIPA, AC051619.6, ERN1, ENSG00000280302, MECR, IQCE, AKAP8L, AC012306.2, NCOA3, TBC1D12, LOC100131496, RRAGB, NOCT, CDK18, BBOX1, NUP37, PRMT9, DLG2, ADAT2,
ALAS1, CST3, NUTM2B-AS1, CWF19L1, KIF15, YIPF7, ENSG00000181222, ACVR2A, RNU5E-6P, CAPN10, TMEM127, ATP6V0D1-DT, ANKRD36, LOC100507053, PCBD1, RAG1, BPIFB2, OXSR1, DNMT3A, DAPK1, AL591222.1, PCDH9, KCNMB3, AC073896.4, H4C8,
RNU6-883P, AL161668.1, LINC01767, ARID1A, NDUFB1, TPRA1, RTKN, CNOT6, TMPRSS3, RAB11B-AS1, DDX11L5, NEDD4, RPA3, DHTKD1, ANTKMT, EFHD1, C19orf47, MRPL47, ZFP36L1, ENSG00000204709, AC023906.3, RPRD1B, STK11, GIGYF2, QSOX1,
LINC00355, SP100, BDH2, DOP1B, ENSG00000250362, MEIG1, FKBP1A, HECTD3, ETHE1, CCDC125, TMX4, AL358613.2, SDHC, BPTF, CASP7, GLYR1, SMOX, IARS2, TWNK, FKTN, LOC105375070, CEP192, DSP-AS1, COPS6, ENSG00000236269,
TMEM214, ARMH3, HMG20B, RN7SKP114, HDAC6, NBPF11, CYP4F12, ARFGAP1, SELENOW, FIBP, SNORD121B, ZNF747, AC084125.1, MYH9, PACSIN2, SLC25A11, GTF2B, ATF7IP, ANKRD37, ENSG00000232807, PHF20L1, ALKBH1, AQP7, GGCTP1, RNF44,
TTC3, CMTR1, SCARNA17, ZSCAN23, TNFAIP2, DUSP9, BTG2-DT, PIGW, LPGAT1-AS1, PMPCB, NOP9, ALDH9A1, ENPP7, ENSG00000273062, CHD9NB, DLG4, AC011374.1, REG4, EFCAB5, PRPF19, AL512625.2, ARHGAP44, ENSG00000280331, PIK3IP1, PNPT1,
TFIP11-DT, LINC02454, ENSG00000258999, PEG3, AL161421.1, NFKBIZ, CALB1, ENSG00000264538, POLD4, DRD3, CBX7, YPEL2, GOT1-DT, HAUS5-DT, AEBP2, TSEN54, POC1B-GALNT4, PPHLN1, RERGL, RNVU1-26, TLK2, ENSG00000237980, HOXA5, SYMPK, ARID5B,
PRPF3, RNA5SP463, SCG3, DCAF17, METTL26, UBR1, AL355001.2, HMGB3P22, FAM237A, MDH1, ENSG00000120709, IGF1R, PWP1, ALMS1, QNG1, MLXIPL, ANO10, VAC14, MRFAP1L2, TMEM59L, BAG3, RXFP3, GFAP, ENSG00000158169, ENSG00000236352,
PPP6R3, MIR3913-1, SYTL1, STOML2, ANXA2, TUBGCP6, CORO7, ENSG00000272162, NGFR, NUDT13, RAD18, NR2F1, POLR1B, ANKRD13D, IL5, GLCE, YDJC, AL590787.1, ZNF761, MRNIP-DT, NEMF, NEURL2, OTUB2, AD000671.3, VPS29,
SRSF5, ZNF836, UBOX5, SEC1P, ZNF615, GPCPD1, ITGA7, DHX16, DDX23, HNF4G, EPN1, DNAAF5, SPAG4, CHN2, GDPD1, SUGT1-DT, ARL16, TMEM191A, MEMO1P4, TMEM259, TRIM52, GPR155, SLCO4A1, LETM1, ZNF550,
ENSG00000279865, ENSG00000258503, LMLN, HJURP, ABHD16A, CNBD2, H1-4, CEP131, TMEM106C, RPS10, TFDP2, DAGLB, AKAP2, CGN, KCTD20, PCGF5, GPNMB, TXLNA, ESAM, AC133919.1, UBE3C, PLAG1, F10, AC002128.2, TMEM50A,
COMMD9, TSC22D2, ATP2C1, HNRNPH3, ENSG00000170919, PPP1R21, RUVBL2, AP1M1, ENSG00000224093, RND2, MFSD1, NECAP2, MRPL58, AC104662.2, MAPK8IP3, AC090844.2, GALE, ABCC6P2, CAPRIN2, ENSG00000240216, MOCS3, NGRN, SNRPA1, SEC61G, PNRC2,
RWDD2B, PIN1-DT, LCAT, WWTR1, LOC107984643, AFF4, LUZP1, MYL5, RFX2, LOC124904695, ENSG00000243243, RABGEF1, IKZF3, GTF3C4, MARK4, OGDHL, LOC124902280, FRS2, LOH12CR2, RCN1, MAP3K4, PRMT7, PDE7A, NECTIN3, ENSG00000260093,
CIRBP, COX6A1, MANF, ADNP-AS1, LEMD3, MBNL3, GALNT2, IVD, LINC01011, MROH8, ITCH, CEMIP2, SH3RF1, MPV17L2, ATMIN, ATRN, LINC01271, THBS4, PSMB6, TP53INP2, ZBTB7A, IFNGR1, MIF, PITRM1, NSFL1C,
STK32B, ACYP2, ACOX3, TMBIM1, HNRNPA1, FAM222B, ZNF283, SCRT1, ENSG00000236519, RPP21, DMWD, PTPN9, STMN3, BCAS3, SLC25A46, AC008738.6, KLHDC8B, MNAT1, PAK1IP1, ABCC6, ERRFI1, MAPK1, UMPS, CETN3-AS1, TPK1,
ENSG00000213204, SCLY, AC139530.1, ITSN2, MIR17HG, F3, HAUS6, ZNF875, RNF130, RAB7A, CPD, SELENOP, TSR3, ENSA, ZNF391, SPAST, ENSG00000272662, EIF2B4, TMX3, LOC124900399, ENSG00000229766, ARHGDIA, CUL5, ZMIZ1, PGRMC2,
AL451085.1, AC025259.1, ENSG00000261147, AC145207.2, LIPT2-AS1, ERCC8, SNORD71, LINC01671, COQ10B, ZSWIM7, CREBL2, PTP4A2, PSMD14-DT, SUGP1, RNVU1-28, OPTN, OSBPL9, BCL9L, MIR4727, SENP7, TUBGCP4, TMCC3, AP3M2, TMEM87A, CDK11B,
RASL10B, IL13RA1, ZNF468, TM9SF4, PIGM, NCBP2, NUDT16L1, GTF2IP4, DLC1, PCDHGB4, BCL3, TBC1D25, SCAND3-AS1, AC010735.2, BPIFB1, PSMB7, RNA5SP60, AP002433.1, LINC01558, RPL10A, ODF2, ENSG00000259753, SMARCAD1-DT, KYNU, EPCAM,
AL139288.1, YWHAZ, PPM1H, ANAPC11, SNHG5, CCND3, CCL27, MCM3AP, CDC34, SNX18, ATR, FRMD4B, AC010205.1, ZNF282, SLC39A9, DYNLL2-DT, ENSG00000272556, NCBP2AS2, SYNJ2BP-COX16, HOXA4, AL136141.1, ZNF655, BORCS7, FOSL1, TREH,
TMEM41A, MTHFSD, TMCC2, ENSG00000279641, TMEM68, ENSG00000249085, ZNF230, CYP2U1, ENSG00000226220, TNRC6A, SYBU, AL354892.2, ZBBX, TAF3, USF3, PTPMT1, SEPTIN8, BOLA1, SMG1P1, STX1A, PRADC1, HOXC10, EPRS1, ENSG00000251685, DGAT2,
LOC105369187, PTPRH, AC100793.2, PUSL1, C19orf12, DDHD1, NUDT16, LBX2-AS1, PIGBOS1, APEX1, ACTL6A, BDH1, AC117394.2, LINC00662, ENSG00000274322, RAB3C, SPCS2, ENSG00000255198, SAMTOR, ENSG00000272647, ARG1, ATG5, CHCHD5, CSGALNACT1, CDIPTOSP,
HINT3, PCK1, CFL2, SLC2A4, ENSG00000228791, NFKBIE, AL358933.1, ENSG00000274430, TULP3, ACP1, ENSG00000280186, ENSG00000256966, ACOX2, CCSER2, SLC38A4-AS1, CHIC2, RFX4, SLC51A, AL356441.1, RNU6-1276P, SAMM50, DNAAF4-CCPG1, PGLS, MRPS34, C4orf46,
RTN3, MRPL51, SYN1, CDK5RAP1, PMM1, ENSG00000231770, SLC25A34, PPM1M, TUBGCP3, TRAPPC1, UFC1, KIF23, C4BPB, LOC105374308, CFAP410, GPR61, LRG1, NOL10, NR2F1-AS1, PRSS27, DNAI4, RBP4, CSK, ENSG00000274823, DPY19L1,
GBF1, ELOA-AS1, ZNF174, ZNF491, RAB18, TDG, AL020996.1, PISD, ANAPC2, EIF2AK3-DT, MGAT4A, ZNF653, ZFAS1, SGO2, SMAD1, ORMDL3, AL732314.6, CCNY, DNAJB1, GOLGA1, AGO2, RHBG, NIPSNAP1, SNORA74C-1, ENSG00000251583,
CP, ENSG00000247317, ENSG00000225975, YJU2B, G6PC1, NOX5, ENSG00000262660, ELP1, ENSG00000273155, SEL1L, MCM5, SURF2, CDC42EP4, SLC25A18, ENSG00000226330, TSEN34, RNU7-1, ENSG00000256030, RAF1, PTPA, AL360012.1, HMMR, PIWIL4, MIR574, TCAIM,
NDEL1, TCEA1, BUD31, METTL8, FBXO38, BCRP3, RAD1, RPL37, LINC01140, LOC124902453, RBM28, FAHD2A, SORL1, ENSG00000283245, CHKA, NINJ1, DPY19L2P3, DPP3, DRC9, RPL8, RNF145, ENSG00000182621, STK4-DT, ZNF280D, MIS18A,
CSTPP1, BLOC1S3, SLCO4C1, SBF2-AS1, RETSAT, ATP6V0E1, XPO6, UBA2, ATP13A2, PTGR1, ABCD4, MRPL10, ENSG00000258674, YTHDF2, ANKRD11, SLC19A1, MAPK12, MANSC1, MLH3, TMA7, RNF213-AS1, HSD17B12, SERPINB1, ISCU, CASZ1,
ENSG00000266036, HOXB5, RFC4, MTERF2, SGSM2, PSMD6, TAFA5, LINC00216, CAST, ENSG00000188223, ENSG00000256594, SLC7A9, TAF1A-AS1, ENSG00000105889, SNORA26, FGL1, SLC25A36, PDXDC1, ITIH3, NEK5, WDR45B, AC009269.5, HERPUD2-AS1, HIVEP1, CD63,
KDM4D, AAMP, CCNT1, MRPL42, CNTD1, COL9A2, ENSG00000263884, EGOT, AC017002.1, NECAP1, ACTR3B, ENSG00000204055, FLVCR1, ITM2B, APP, CEP70, TSC1, SHFL, DIP2A, ZSCAN29, HEXIM1, CDV3, SAA4, AL157371.1, SC5D,
CCDC9, CLN5, LOXL3, MINCR, MAD1L1, PDS5B, TMEM182, ACSF3, PSMC5, MYL6, ARHGAP18, KIAA2013, U2SURP-AS1, ENSG00000259080, ATP9B, ENSG00000248227, PYCR1, TJP3, MYRF, FANCA, TRUB1, CYP24A1, TARS1, ISG20L2, ZNF562,
ZG16B, TBPL1, GNAL, PLEKHA7, PLCH1, RNF216, AL034428.1, MOB4, SCAF1, BMS1P4, C1QBP, SMPD3, ENSG00000254233, LITAFD, GNB1, RPS21, ZNF594, STX10, KCNC3, RTEL1-TNFRSF6B, ENSG00000259132, RHBDF1, ST20-MTHFS, RNF122, EIF4EBP2,
MIPEPP3, AL117332.1, ENSG00000163156, LINC01962, ENSG00000269533, ZNF696, GLB1L, MACROD1, RSBN1L, LRRC8E, MAPK13, AL355870.1, ENOPH1, SNUPN, KCNIP3, HOXD1, HOXA6, AC053503.5, STPG3, DRAM1, EIF3A, GCC2, PURG, TSPYL1, PLS1,
LINC01586, CAMKMT, RCN2, SRD5A3, RPP30, TMEM150A, RAB3A, IFT54, ZNRF3, SIRT6, ARL17A, TRMT6, AC074327.1, PLEKHH3, OMA1, RHNO1, MALT1, FMO4, SF3A1, RIC8A, CCDC86P2, ACY3, GOLPH3, AC008403.3, CSPP1,
SF3B4, EIF4A1, MGC16275, ENSG00000236008, NPHP3-AS1, SCNN1A, TMEM50B, MTDH, S100PBP, ENSG00000255992, TAB3, ENSG00000266969, CALCOCO1, MUC13, ENSG00000178636, AC005224.1, PNKP, CYP51A1-AS1, UAP1, NFIX, EXD3, LUC7L3, ENSG00000215380, ENSG00000133961, ARL5B,
NDUFB3, ENSG00000280440, GPHRB, ENSG00000230695, ARHGAP31-AS1, CAPNS1, AC005280.1, TMPRSS6, ENSG00000226242, RNF168, VPS25, NHLRC1, CIRSR, PSMD2, CYP2E1, ONECUT2, TM4SF1, SFSWAP, TSGA10, EPHA1, MARCHF4, POLR2D, HEG1, ATG16L1, NOB1,
DOHH, SFXN5, SCAND3, INPP5B, ARHGAP19-SLIT1, AC015912.3, SLC38A6, CUTA, AGL, ABLIM2, ZFPM1, PMS2CL, CDT1, PAICS, CCDC47, NDST1, POP4, C10orf88, ECI1, SBF2, WTAP, SNX5, ENSG00000267858, SCARB2, ABHD5,
PRPF39, TVP23C, COX18, SRRM5, MADD, ELOVL2, RAB15, JOSD1, ZNF621, PEX14, EXOSC6, PPP2R5D, ATP6V1E1, ENSG00000267036, VNN3P, CENPS-CORT, KLHL28, SLC13A3, PTBP1, ABLIM1, MIR7157, TARBP1, NCAM1, AC019131.1, HMBOX1,
FAM3A, LINC01820, PPP1R3F, SH3RF2, USP38, ORMDL2, NSD3, AC134682.1, H2AZ1, ABT1, TSPAN8, ACSM3, TPD52L1, ENSG00000238141, KHK, PHF8, DYNC2H1, PRDM8, KATNBL1, CLEC12B, PJA2, LOC730668, PHYHIPL, NCAPH, KPNA2,
ENSG00000233098, SPSB3, ENSG00000271099, SYCP2, RPS6KA3, R3HCC1, CXXC1, AP001496.2, WDHD1, ZSCAN21, PLEKHB1, AL133396.2, ZNF207, IRF9, RPL3, ID3, PSMB4, LNP1, PPIP5K2, LSM8, SLC25A53, RUSF1-DT, DDIT4, ENTREP3, MTERF1,
RPL9P14, SNX15, AC245052.1, TOGARAM1, PUF60, CHMP4B, ZSWIM9, DDC, U91324.1

Factor: MIER3 (MIER family member 3)
